Organism: Macaca mulatta
Source: Gene Ontology annotations
Aspect: biological process
Evidence codes: IBA biological aspect of ancestor; IEA electronic annotation

Genes annotated directly (3):
- CEBPE (CCAAT enhancer binding protein epsilon): involved in, IBA
- CSF2 (colony stimulating factor 2): involved in, IBA
- TET2 (tet methylcytosine dioxygenase 2): involved in, IBA; IEA

Genes annotated directly: involved in, IEA (6):
PIR, NBEAL2, KAT6A, KAT8, NCOA6, ZFPM1

Further genes annotated to more specific terms (149):
GPR183, GAB2, HBA1, BLVRB, HBM, TSPO2, ATP5IF1, KMT2E, MFHAS1, KIT, CSF1R, MPIG6B, UFL1, HSPA9, TF, THPO, DHRS2, SBNO2, BMP2, RCOR1, CD4, NR3C1, SH2B3, SLC1A5, SNX10,
MED1, BATF, JAK2, IL15, WDR1, NPM1, CSF1, IL4, HBE1, GATA1, HBB, ARID3C, P2RX5, OSTM1, SLC25A40, CASP3, IL33, ITGA9, PIP4K2A, IFI16, VPS54, BATF3, ATP6AP1, SMIM1, FOXP1,
LYN, HBQ1, CSF3, HCLS1, BATF2, GLO1, ITGB1, TFRC, EFNA2, DYRK3, CAMK4, THOC5, LYAR, TNFRSF11A, MIMS2, IL33R, LBR, AHSP, SELENOW, NRROS, TCTA, RUNX1, LEF1, DCSTAMP, EPO,
NCKAP1L, RXRA, ABCB10, MYH9, TRAF6, F7FL02, SPI1, CDIN1, CD81, TUBB1, STAT5A, IL31RA, SLC25A38, F2RL1, ANXA2, IKZF1, PLEK2, RPS14, SH3PXD2A, QKI, IREB2, PDE1B, PTPRJ, IFNG, SRP54,
TAOK3, CCR7, JAGN1, FARP2, CLPB, CDC20, HEATR3, GATA3, A0A1D5QT62, ZBTB7A, SIRT1, G6PD, FLVCR1, TNFSF11, EVI2B, MYB, BAP1, SOCS1, TAL1, CLEC1B, UBD, GP9, SLC4A2, EPHA2, EPAS1,
UCP2, CCN4, LOC709988, CEBPG, KDM1A, ACTN1, NEMP1, TYROBP, HBA, KLF1, APP, KCNQ1, CDK5RAP3, BMP4, UBA5, HBG2, DMTN, RACGAP1, GP1BB, A0A5F7Z9Q7, IGSF23, MAF, VEGFA, GATA2

GO term: myeloid cell differentiation
The process in which a relatively unspecialized myeloid precursor cell acquires the specialized features of any cell of the myeloid leukocyte, megakaryocyte, thrombocyte, or erythrocyte lineages.
Identifier: GO:0030099
Parent terms: is a cell differentiation; part of hemopoiesis
Child terms with annotated genes: myeloid leukocyte differentiation (87); thrombocyte differentiation (1); erythrocyte differentiation (56); megakaryocyte differentiation (15); platelet formation (10); myeloid cell development (34)
